Organism: Caenorhabditis elegans
Source: WormEnrichr library GO Biological Process AutoRIF
Set type: genes linked to the term through PubMed papers that mention both

Genes (10):
ced-3, ced-4, egl-44, egl-46, lin-14, lin-32, mec-3, sem-4, toca-2, unc-86

Gene list: positive regulation of neuron death (GO:1901216)
